polysaccharide biosynthetic process
Xenopus laevis, Gene Ontology annotations

The chemical reactions and pathways resulting in the formation of a polysaccharide, a polymer of many (typically more than 10) monosaccharide residues linked glycosidically.

Identifier: GO:0000271
Synonyms: glycan biosynthesis; glycan biosynthetic process; polysaccharide anabolism; polysaccharide biosynthesis; polysaccharide formation; polysaccharide synthesis
Parent terms: is a polysaccharide metabolic process; is a macromolecule biosynthetic process; is a carbohydrate biosynthetic process
Child terms with annotated genes: glucan biosynthetic process (12)
Aspect: biological process
Evidence codes: ISS sequence or structural similarity

Genes annotated directly (3):
- has3.S (hyaluronan synthase 3 S homeolog): acts upstream of or within, ISS
- has2.S (hyaluronan synthase 2 S homeolog): acts upstream of or within, ISS
- has1.S (hyaluronan synthase 1 S homeolog): acts upstream of or within, ISS

Further genes annotated to more specific terms (12):
- agl.S (amylo-alpha-1,6-glucosidase and 4-alpha-glucanotransferase S homeolog)
- epm2a.L (epilepsy, progressive myoclonus type 2A, Lafora disease (laforin) L homeolog)
- gbe1.L (glucan (1,4-alpha-), branching enzyme 1 L homeolog)
- gbe1.S (glucan (1,4-alpha-), branching enzyme 1 S homeolog)
- gyg1.L (glycogenin 1 L homeolog)
- gyg1.S (glycogenin 1 S homeolog)
- gyg2.L (glycogenin 2 L homeolog)
- gys1.L (glycogen synthase 1 L homeolog)
- ppp1r3c.L (protein phosphatase 1, regulatory (inhibitor) subunit 3C gene 1L homeolog)
- ppp1r3c.S (protein phosphatase 1, regulatory (inhibitor) subunit 3C gene 1S homeolog)
- ugp2.L (UDP-glucose pyrophosphorylase 2 L homeolog)
- ugp2.S (UDP-glucose pyrophosphorylase 2 S homeolog)
